Organism: Rattus norvegicus
Source: Gene Ontology annotations
Aspect: cellular component
Evidence codes: IEA electronic annotation; ISO sequence orthology

Genes annotated directly (2):
- Ccar2 (cell cycle and apoptosis regulator 2): part of, IEA; ISO
- Zfp326 (zinc finger protein 326): part of, ISO

GO term: DBIRD complex
A protein complex that associates with mRNP particles and RNA polymerase II and is proposed to integrate transcript elongation with the regulation of alternative splicing. In humans it is composed of the proteins KIAA1967/DBC1 and ZNF326/ZIRD.
Identifier: GO:0044609
Parent terms: is a intracellular protein-containing complex
